Organism: Homo sapiens
Source: Harmonizome dataset GO Molecular Function Annotations 2015
Set type: molecular function

Genes (224):
ABCA1, ABI2, ACAP2, ADCYAP1R1, AFDN, AKAP13, ALS2, ALS2CL, ANKFY1, ANKRD27, ANXA2, AP1G1, AP3M1, ARFIP2, ARHGAP4, ARHGEF16, ARHGEF2, ATP6AP1, BICD1, BICD2, BICDL1, BICDL2, BIRC5, BRAF, BRK1,
C15orf62, C9orf72, CDC42BPB, CDC42EP1, CDC42EP2, CDC42EP3, CDC42EP4, CDC42EP5, CDKL5, CHM, CHML, CIB1, CIMAP3, CIT, CSE1L, CYFIP1, DAAM1, DAAM2, DAPK3, DENND5A, DGKI, DIAPH1, DIAPH2, DIAPH3, DMXL2,
DOCK10, DOCK11, DOCK4, DOCK7, DOCK9, DRC4, DVL1, ECT2, EHD1, EPS8, ERC1, EVI5, EVI5L, EXOC2, EXOC4, EXOC5, EXOC8, FER, FGD1, FGD2, FGD3, FGD4, FGD5, FGD6, FLNA,
FMNL1, FMNL2, FMNL3, GDI1, GDI2, GGA2, GGA3, GOLGA5, HACE1, HPS6, INF2, IPO11, IPO13, IPO4, IPO5, IPO7, IPO8, IPO9, IQGAP1, IQGAP2, IQGAP3, ITPKA, KCTD13, KIF16B, KIF3B,
KPNB1, LRRK2, LSM2, MAP2K1, MAP3K11, MAPKAP1, MICAL1, MICAL3, MICALL1, MICALL2, MLPH, MYO1C, MYO5A, MYO5B, MYRIP, NCF2, NCKAP1, NDRG1, NET1, NGFR, NOX1, NOXA1, NPC1L1, NSF, NXT1,
OCRL, OPTN, PAK3, PARD6A, PDE6D, PEX5, PEX5L, PFN1, PIH1D2, PKN1, PLCE1, PRKCH, RAB11FIP1, RAB11FIP2, RAB11FIP3, RAB11FIP4, RAB11FIP5, RAB34, RAB3GAP1, RAB3GAP2, RAB7A, RAB8A, RABGAP1, RABGAP1L, RABGEF1,
RABGGTA, RABGGTB, RAC1, RAF1, RALBP1, RANBP1, RANBP10, RANBP17, RANBP2, RANBP3, RANBP9, RANGRF, RAP1A, RAP1GAP, RAPGEF4, RAPGEF6, RASGRP3, RBSN, RCC2, RGL3, RGP1, RGPD8, RHOBTB3, RHOH, RIC1,
RILP, RIMS1, RIMS2, RIN1, RIN3, RNF41, ROCK1, ROCK2, RPH3A, RPH3AL, RTKN, RUSC2, SGSM2, SGSM3, SH3BP4, SLC6A4, SOD1, SORL1, SPHK2, SRGAP1, SRGAP2, SRGAP3, SYTL1, SYTL2, SYTL3,
SYTL4, SYTL5, TAMALIN, TBC1D20, TBC1D21, TBC1D30, TBC1D7, TMEM127, TNFAIP1, TNPO1, TNPO2, TRIOBP, ULK1, UNC13D, USP33, USP6NL, WASF1, WHAMM, XPO1, XPO5, XPO6, XPO7, XPOT, YBX3

Gene set: small gtpase binding
Interacting selectively and non-covalently with a small monomeric GTPase. (Gene Ontology, GO_0031267)
Link: http://amigo.geneontology.org/amigo/term/GO:0031267
